microRNA set: DNA strand elongation
Species: Homo sapiens
Database: miEAA, miRPathDB GO Biological process mature

microRNAs (1):
- hsa-miR-193b-3p
